Gene set: Magnesium Chloride
Species: Homo sapiens
Database: Harmonizome dataset CTD Gene-Chemical Interactions
Link: http://ctdbase.org/detail.go?type=chem&acc=D015636
Set type: chemical
Association: gene-chemical associations by manual literature curation
Measurement: association by literature curation

Genes (14):
- ABCC6 (ATP binding cassette subfamily C member 6)
- ALDH1A1 (aldehyde dehydrogenase 1 family member A1)
- NFE2L2 (NFE2 like bZIP transcription factor 2)
- EGF (epidermal growth factor)
- TNFAIP6 (TNF alpha induced protein 6)
- KLK8 (kallikrein related peptidase 8)
- ITIH2 (inter-alpha-trypsin inhibitor heavy chain 2)
- CASP3 (caspase 3)
- NUDT9 (nudix hydrolase 9)
- EGFR (epidermal growth factor receptor)
- ITIH1 (inter-alpha-trypsin inhibitor heavy chain 1)
- BAX (BCL2 associated X, apoptosis regulator)
- CD28 (CD28 molecule)
- SMPD3 (sphingomyelin phosphodiesterase 3)
